# LINC01891

Organism: Homo sapiens
Source: Enrichr library lncHUB lncRNA Co-Expression
Set type: genes whose expression correlates most with the named gene across public RNA-seq samples
Resource: https://amp.pharm.mssm.edu/lnchub/

Genes (100):
- ZAP70 (zeta chain of T cell receptor associated protein kinase 70)
- CD2 (CD2 molecule)
- SLAMF1 (signaling lymphocytic activation molecule family member 1)
- LCK (LCK proto-oncogene, Src family tyrosine kinase)
- CCR9 (C-C motif chemokine receptor 9)
- RASAL3 (RAS protein activator like 3)
- CD1C (CD1c molecule)
- CD1E (CD1e molecule)
- TMEM131L (transmembrane 131 like)
- ARHGAP15 (Rho GTPase activating protein 15)
- SH3TC1 (SH3 domain and tetratricopeptide repeats 1)
- TTC24 (tetratricopeptide repeat domain 24)
- ARHGAP9 (Rho GTPase activating protein 9)
- PTPRC (protein tyrosine phosphatase receptor type C)
- ARHGAP30 (Rho GTPase activating protein 30)
- IL16 (interleukin 16)
- E2F2 (E2F transcription factor 2)
- LY9 (lymphocyte antigen 9)
- SATB1 (SATB homeobox 1)
- LAT (linker for activation of T cells)
- TCF7 (transcription factor 7)
- TFDP2 (transcription factor Dp-2)
- CD3G (CD3 gamma subunit of T-cell receptor complex)
- TRAT1 (T cell receptor associated transmembrane adaptor 1)
- ADA (adenosine deaminase)
- ZNF101 (zinc finger protein 101)
- GRAP2 (GRB2 related adaptor protein 2)
- CD3E (CD3 epsilon subunit of T-cell receptor complex)
- RAC2 (Rac family small GTPase 2)
- ITK (IL2 inducible T cell kinase)
- DGKA (diacylglycerol kinase alpha)
- IKZF1 (IKAROS family zinc finger 1)
- CXCR4 (C-X-C motif chemokine receptor 4)
- LTB (lymphotoxin beta)
- C12orf42 (chromosome 12 open reading frame 42)
- TRAF3IP3 (TRAF3 interacting protein 3)
- UBASH3A (ubiquitin associated and SH3 domain containing A)
- RCSD1 (RCSD domain containing 1)
- MZB1 (marginal zone B and B1 cell specific protein)
- DNTT (DNA nucleotidylexotransferase)
- CD1D (CD1d molecule)
- CD28 (CD28 molecule)
- TMC8 (transmembrane channel like 8)
- CEP128 (centrosomal protein 128)
- SIT1 (signaling threshold regulating transmembrane adaptor 1)
- PITPNM2 (phosphatidylinositol transfer protein membrane associated 2)
- ICOS (inducible T cell costimulator)
- RAG2 (recombination activating 2)
- CD4 (CD4 molecule)
- SNX20 (sorting nexin 20)
- CD40LG (CD40 ligand)
- NFATC3 (nuclear factor of activated T cells 3)
- ELOVL4 (ELOVL fatty acid elongase 4)
- IL7R (interleukin 7 receptor)
- CD5 (CD5 molecule)
- NLRC3 (NLR family CARD domain containing 3)
- RNASEH2B (ribonuclease H2 subunit B)
- CD48 (CD48 molecule)
- ARL5C (ARF like GTPase 5C)
- CD247 (CD247 molecule)
- SIRPG (signal regulatory protein gamma)
- CD8B (CD8 subunit beta)
- PTCRA (pre T cell antigen receptor alpha)
- ACAP1 (ArfGAP with coiled-coil, ankyrin repeat and PH domains 1)
- TBC1D10C (TBC1 domain family member 10C)
- CBFA2T3 (CBFA2/RUNX1 partner transcriptional co-repressor 3)
- BCL11B (BCL11 transcription factor B)
- CD1B (CD1b molecule)
- CD1A (CD1a molecule)
- LEF1 (lymphoid enhancer binding factor 1)
- SEPTIN1 (septin 1)
- OR10T2 (olfactory receptor family 10 subfamily T member 2)
- RASSF5 (Ras association domain family member 5)
- SASH3 (SAM and SH3 domain containing 3)
- TMIGD2 (transmembrane and immunoglobulin domain containing 2)
- CD6 (CD6 molecule)
- AKNA (AT-hook transcription factor)
- CD8A (CD8 subunit alpha)
- PVRIG (PVR related immunoglobulin domain containing)
- SH2D1A (SH2 domain containing 1A)
- RHOH (ras homolog family member H)
- APBB1IP (amyloid beta precursor protein binding family B member 1 interacting protein)
- GMFG (glia maturation factor gamma)
- CARMIL2 (capping protein regulator and myosin 1 linker 2)
- PTPN7 (protein tyrosine phosphatase non-receptor type 7)
- CD8B2 (CD8B family member 2)
- VAV1 (vav guanine nucleotide exchange factor 1)
- FYB1 (FYN binding protein 1)
- OR10R2 (olfactory receptor family 10 subfamily R member 2)
- GPSM3 (G protein signaling modulator 3)
- THEMIS (thymocyte selection associated)
- ARHGEF1 (Rho guanine nucleotide exchange factor 1)
- DEF6 (DEF6 guanine nucleotide exchange factor)
- CXorf65 (chromosome X open reading frame 65)
- FCMR (Fc mu receptor)
- ITGAL (integrin subunit alpha L)
- CD3D (CD3 delta subunit of T-cell receptor complex)
- WAS (WASP actin nucleation promoting factor)
- SLA (Src like adaptor)
- RAG1 (recombination activating 1)
